Organism: Homo sapiens
Source: miEAA, NPInter precursor

microRNAs (4):
hsa-mir-150, hsa-mir-216b, hsa-mir-24-1, hsa-mir-6838

microRNA set: MIR3654
